Organism: Sus scrofa
Source: Gene Ontology annotations
Aspect: biological process
Evidence codes: IBA biological aspect of ancestor

Genes annotated directly (2):
- RFLNB (refilin B): involved in, IBA
- RFLNA (refilin A): involved in, IBA

GO term: negative regulation of chondrocyte development
Any process that decreases the rate, frequency, or extent of the process whose specific outcome is the progression of a chondrocyte over time, from its commitment to its mature state. Chondrocyte development does not include the steps involved in committing a chondroblast to a chondrocyte fate.
Identifier: GO:0061182
Parent terms: is a negative regulation of cell development; is a negative regulation of chondrocyte differentiation; is a regulation of chondrocyte development
Regulates: negatively regulates chondrocyte development
